Gene list: HP_ABNORMALITY_OF_MULTIPLE_CELL_LINEAGES_IN_THE_BONE_MARROW
Species: Homo sapiens
Database: MSigDB 2026.2.Hs, Human Phenotype Ontology
Description: Abnormality of multiple cell lineages in the bone marrow
Exact source: HP:0012145

Members (202):
ZNF699, FANCE, LMBRD1, SRP72, TCIRG1, NABP1, SLC7A7, SMAD4, BACH2, USB1, DCLRE1B, PRKAR1A, FANCI, CLPB, MTHFD1, GATA1, FANCB, RECQL4, SHOC2, NLRC4, CTC1, RARA, TGFB1, STAT5B, ANAPC1,
TERC, FANCD2, IFIH1, NPM1, MPL, PLD4, SLC30A7, SH2D1A, ITK, CALR, THPO, TLR8, RAP1B, ERCC6L2, PDCD1, CA2, VPS33A, RAD51, ITPR3, TNFRSF4, PML, FAAP100, MPIG6B, TNFSF11, SLCO2A1,
SP110, PGM3, STAT3, OSTM1, TERT, PARN, LBR, NAXD, SRP19, HAVCR2, HPGD, TYMS, COPZ1, ZCCHC8, STXBP2, GALE, DNAJC21, BRCA2, ACP5, RBSN, MTRR, SARS2, RTEL1, NHEJ1, SBDS,
ACD, APTX, SLC46A1, FIP1L1, EFL1, SH2B3, SLC19A1, GFI1, NRAS, TCN2, STX11, MYSM1, FARSB, CIITA, TP53, PSTPIP1, RPS14, STN1, MAD2L2, RUNX1, ELANE, GBA1, GFI1B, CLCN7, PTPRC,
DNASE2, MDM4, FANCL, FLI1, KIT, IRF2BP2, TNFRSF9, ADA2, TINF2, SRC, RPA1, ADH5, FANCA, MMADHC, NUMA1, CBL, UBE2T, AK2, SAMD9L, FLT3LG, TBL1XR1, MAN2B1, CD27, MMAA, GATA2,
BRIP1, JAK2, RPL17, PSKH1, RFX5, RFXAP, NHP2, SRSF2, IKZF1, AMN, XIAP, IFNG, SF3B1, PIGA, LRBA, EXOC3L2, ZBTB16, ACBD6, RAC2, TET2, MRPS7, FASLG, RPL26, LIG4, RNASEH2A,
DUT, CUBN, ASXL1, SRP54, PTCRA, NBEAL2, TALDO1, HOXA11, FANCF, HLA-DRB1, PSMB9, GNAS, ITCH, DHFR, DKC1, COG6, ERCC4, ALPK1, CXCR4, SPOUT1, ATR, RFXANK, PCCA, WDR19, NBN,
PALB2, COQ2, WRAP53, NOP10, SMARCAL1, SLX4, DPP9, MMAB, IKZF2, TCF3, BCOR, SCARB2, PRF1, PCCB, IVD, RAB27A, CASP10, DDX41, TBXAS1, FANCC, UNC13D, SAMD9, FAS, ABCB7, TMEM63B,
WAS, LYST
